Organism: Mus musculus
Source: miEAA, NPInter mature

microRNAs (2):
mmu-miR-1956, mmu-miR-505-3p

microRNA set: Rbm4
